Set: P4HA2
Species: Homo sapiens
Database: Enrichr library BioPlex 2017
Set type: proteins that physically interact with the named protein or belong to its complex
Resource: http://bioplex.hms.harvard.edu/

Genes (64):
- ARAF (A-Raf proto-oncogene, serine/threonine kinase)
- ARVCF (ARVCF delta catenin family member)
- ATG4D (autophagy related 4D cysteine peptidase)
- ATXN2 (ataxin 2)
- BAG3 (BAG cochaperone 3)
- CCDC85C (coiled-coil domain containing 85C)
- CCT2 (chaperonin containing TCP1 subunit 2)
- CCT3 (chaperonin containing TCP1 subunit 3)
- CCT6A (chaperonin containing TCP1 subunit 6A)
- CCT7 (chaperonin containing TCP1 subunit 7)
- CHTF18 (chromosome transmission fidelity factor 18)
- COL1A1 (collagen type I alpha 1 chain)
- COL8A2 (collagen type VIII alpha 2 chain)
- CPSF4 (cleavage and polyadenylation specific factor 4)
- CTU1 (cytosolic thiouridylase subunit 1)
- DISC1 (DISC1 scaffold protein)
- DNAJB5 (DnaJ heat shock protein family (Hsp40) member B5)
- DSCC1 (DNA replication and sister chromatid cohesion 1)
- EIF4E2 (eukaryotic translation initiation factor 4E family member 2)
- ERF (ETS2 repressor factor)
- FAAP100 (FA core complex associated protein 100)
- FOXF2 (forkhead box F2)
- GTSE1 (G2 and S-phase expressed 1)
- IFFO1 (intermediate filament family orphan 1)
- IQSEC1 (IQ motif and Sec7 domain ArfGEF 1)
- KIAA1671 (KIAA1671)
- KIF18B (kinesin family member 18B)
- KIF7 (kinesin family member 7)
- MAP7D1 (MAP7 domain containing 1)
- MAP7D2 (MAP7 domain containing 2)
- MCM8 (minichromosome maintenance 8 homologous recombination repair factor)
- MELK (maternal embryonic leucine zipper kinase)
- MYO5C (myosin VC)
- MYO9A (myosin IXA)
- NEK7 (NIMA related kinase 7)
- PIK3CB (phosphatidylinositol-4,5-bisphosphate 3-kinase catalytic subunit beta)
- PKN3 (protein kinase N3)
- POLD2 (DNA polymerase delta 2, accessory subunit)
- POLR3B (RNA polymerase III subunit B)
- PRMT2IP (PRMT2 interacting protein)
- RAVER1 (ribonucleoprotein, PTB binding 1)
- RECQL4 (RecQ like helicase 4)
- RICTOR (RPTOR independent companion of MTOR complex 2)
- SACK1H (scaffolding CK1 anchoring protein H)
- SAV1 (salvador family WW domain containing protein 1)
- SHKBP1 (SH3KBP1 binding protein 1)
- SMG8 (SMG8 nonsense mediated mRNA decay factor)
- STUB1 (STIP1 homology and U-box containing protein 1)
- TAF1C (TATA-box binding protein associated factor, RNA polymerase I subunit C)
- TANGO6 (transport and golgi organization 6 homolog)
- TIGD5 (tigger transposable element derived 5)
- TRIM32 (tripartite motif containing 32)
- TRIM65 (tripartite motif containing 65)
- TRMT1 (tRNA methyltransferase 1)
- TRMT44 (tRNA methyltransferase 44 homolog)
- TSC2 (TSC complex subunit 2)
- TSPYL4 (TSPY like 4)
- TSR3 (TSR3 ribosome maturation factor)
- TTC28 (tetratricopeptide repeat domain 28)
- USP54 (ubiquitin specific peptidase 54)
- UTP14A (UTP14A small subunit processome component)
- WDR33 (WD repeat domain 33)
- WDR62 (WD repeat domain 62)
- ZNF195 (zinc finger protein 195)
